Organism: Homo sapiens
Source: ChEA3 tissue library, upper GI
Content: genes co-expressed with the factor in samples of this tissue

Co-expressed genes (300):
HUWE1, FAT1, CTNNB1, EEF2, CANX, LAMC1, HDLBP, PDS5A, EIF4B, IGLV5-52, ARHGEF11, SETX, AHNAK, RNF169, CTDSP2, UHMK1, ARFGEF2, TRIP12, GANAB, APP, VWA8, CSDE1, RP11-598P20.3, TMEM123, RP11-504G3.4,
CRYZP1, CNOT1, CTNND1, DYNC1H1, KDM3B, IQGAP1, PRPF8, RUSF1, RP11-863K10.4, RP11-192M23.1, ADAR, SPTAN1, AC011290.5, CTD-2010I16.1, CTB-78O21.1, CLTC, BLTP1, GTF2IP4, AP2B1, RP1-37M3.8, ZC3H7B, OPA1, SPTBN1, NSD1, GPD2,
CCDC71, KDM2A, TMBIM6, TAS2R31, RIMBP3C, TRRAP, TAS2R19, G3BP1, VPS13D, CDH12P1, CDH12P3, RP11-974F13, LRBA, BIVM-ERCC5, PPP1CB, DDX17, CAPRIN1, MFN2, VN1R83P, TRAPPC10, EVC, BACH1, CDH12P4, PRKDC, UBR4,
COL12A1, EEF1G, ZBTB38, RP11-575G13.2, PRRC2A, EFCAB14, PI4KA, RP11-974F13.1, AC011330.5, GPR52, STT3B, PTPRS, RP11-835E18.4, HECTD1, ENTPD7, ATP2A2, NUP205, OGT, GCN1, MLNR, RAB11FIP1P1, HEATR1, AP004289.2, TAS2R20, SF3B3,
PCDHGA4, RP11-677M14.6, NONO, CPD, SRCAP, ATRN, TCF20, AC124914.3, KDM5D, MTMR8, LAMB1, EIF4G2, HSFX1, USP34, PHACTR2P1, TAS2R3, HNRNPK, UBR5, RBL2, NCKAP1, ACACA, PLCG1, GTF2I, NOTCH2, KBTBD4,
RACGAP1, DLST, H3C2, PLCG2, NUDT4B, NUDT4P2, ERAP1, COBLL1, MACF1, MINK1, NPTN, ACIN1, VPS13A, DST, PICALM, H4C4, ATP8A2P2, COL4A1, COL4A2, VN1R81P, ATP11B, IARS1, MAPK1, RP11-677M14.5, CHD8,
EIF2S3B, PRRC2B, RP11-463O9.1, ATP2B4, AP1G1, NFE2L1, MBNL1, DCTN1, TJP1, KMT2C, RAI1, SHLD2P2, MAPK6P3, USP9X, AL109923.1, SREBF2, TLE1P1, RP4-816N1.8, SLC38A2, SLC39A14, RETSAT, TAS2R6P, MED13L, LRP5, QRSL1P3,
TGFBR2, SEPTIN9, SNRNP200, BRI3BPP1, GPI, LAMB2, LTBP1, SEC16A, SLC38A1, APH1A, WASH5P, ESRP1, AFAP1L2, SPCS3, EXOC7, EHBP1L1, PDCD6IP, TP53TG5, HTR1B, H1-5, NMD3P1, DDX5, CSRP1, UBQLN1, CALR,
HNRNPH1, MTRNR2L8, MYCBP2, RP11-536L3.4, CD46, PKDREJ, NUP98, TMX2P1, SACS, ACTN4, SRRM2, TAOK2, RP11-712B9.6, C11orf42, RP3-408N23.4, ADGRA2, PTBP3, ZNF572, SLC39A7, PTPN11, KITLG, WDR6, SMG1, ARPP19, AC000078.5,
CD109, TEAD1, EIF4G1, TRIO, HMGN4, MICALL1, OGDH, BNIP3P26, H2BC27P, CDV3, ZNF460, ANKRD52, FLNA, GAPDHP61, SEC61A1, RP11-200A13.2, MAP4, BIRC6, KIF1C, LSM12P1, IPO7, RP11-274B21.4, SND1, RC3H2, SNRPGP18,
PUM2, EP300, UTRN, SNRPCP8, SMG5, USP9Y, GLUL, ZFYVE9, STIM1, DOCK1, HERC1, HIPK3, NIN, ERVFRD-3, RP11-317G22.2, NHSL3, TM9SF3, ARHGAP5, RP11-529F4.1, DUTP8, RP11-488L18.4, ESYT1, ISY1-RAB43, AP000721.4, PPP1R12B,
RP11-46A10.8, LARP1, RP11-311B14.1, BLTP2, FREM2, RP3-468K18.6, ITPRID2, DHX9, MTOR, GBF1, STK40, LYZ, ATP1A1, CDC42BPB, RANBP2, BX842568.2, CLIC4, GRHL2, ACER2, RP11-272L13.4, UNG, VCL, RP11-603K19.1, FAT3, ABHD4

Transcription factor: SP1 (Sp1 transcription factor)
